KIT (Homo sapiens): relations recorded in curated interaction databases

KIT interacts with ABL1 (IntAct/BioGRID/HPRD) [PMID 12374739, 24728074]; ABL2 (IntAct/BioGRID) [PMID 24728074]; ACTA1 (BioGRID) [PMID 12878163]; BCAR3 (IntAct/BioGRID) [PMID 24728074]; BCR (IntAct/BioGRID) [PMID 8757502, 25241761]; BLK (IntAct/BioGRID) [PMID 24728074]; BLNK (IntAct/BioGRID) [PMID 24728074]; BMPR2 (BioGRID) [PMID 16155937]; BTK (HPRD) [PMID 15007095]; CBL (BioGRID/HPRD) [PMID 8950973, 9092574, 15315962, 16780420, 17904548, 25737303]; CBLB (BioGRID/HPRD) [PMID 12177062, 15315962]; CD63 (BioGRID/HPRD) [PMID 12036870]; CD81 (BioGRID/HPRD) [PMID 12036870]; CD9 (BioGRID/HPRD) [PMID 12036870]; CISH (HPRD) [PMID 14707129]; CLTC (BioGRID/HPRD) [PMID 9374546, 10477727]; CRK (IntAct/BioGRID/HPRD) [PMID 9092574, 9233773, 12878163, 24728074]; CRKL (BioGRID/HPRD) [PMID 9092574, 11071635]; CSF1R (BioGRID) [PMID 9949175]; CSF2RA (IntAct/BioGRID/HPRD) [PMID 16760463, 25241761]; CSF2RB (HPRD) [PMID 15308671]; CTLA4 (BioGRID) [PMID 33961781]; DOK1 (BioGRID/HPRD) [PMID 11071635, 11825908]; EPOR (HPRD) [PMID 7545788, 11124255]; FES (IntAct/BioGRID) [PMID 19892014, 24728074].
KIT interacts with FGR (IntAct/BioGRID) [PMID 24728074]; FYN (BioGRID/HPRD) [PMID 9038210, 9799234, 12374739, 14647465]; GRAP (BioGRID/HPRD) [PMID 8647802]; GRAP2 (IntAct/BioGRID/HPRD) [PMID 9872323, 24728074]; GRB10 (BioGRID/HPRD) [PMID 11809791]; GRB2 (BIND/IntAct/DIP/BioGRID/HPRD) [PMID 7520444, 7523381, 7523859, 8647802, 8950973, 10022833 and 5 more]; GRB7 (IntAct/BioGRID/HPRD) [PMID 10377264, 12444928, 24728074]; HCK (IntAct/BioGRID/HPRD) [PMID 11071635, 24728074]; HSH2D (IntAct/BioGRID) [PMID 24728074]; HSP90B1 (BioGRID) [PMID 25737303]; HSPD1 (IntAct) [PMID 31585087]; IFNAR1 (BioGRID) [PMID 33961781]; IL7R (BioGRID) [PMID 17554063]; ILKAP (IntAct/BioGRID) [PMID 28065597]; INPP5D (BioGRID/HPRD) [PMID 11071635]; IRF3 (IntAct/BioGRID) [PMID 25609649]; ITGA9 (IntAct) [PMID 31585087]; JAK2 (BioGRID/HPRD) [PMID 7527392, 8611693, 9355737]; JAK3 (BioGRID) [PMID 17554063]; KHDRBS1 (BioGRID) [PMID 14647465]; KITLG (IntAct/BioGRID/HPRD) [PMID 1375232, 1379243, 7680037, 17662946]; LCK (IntAct/BioGRID/HPRD) [PMID 9788619, 24728074]; LIG3 (IntAct) [PMID 31585087]; LYN (BIND/IntAct/BioGRID/HPRD) [PMID 9341198, 11071635, 11825908, 24728074]; MAPT (IntAct) [PMID 35063084].
KIT interacts with MATK (BioGRID/HPRD) [PMID 7536744, 9038210]; MPDZ (BioGRID/HPRD) [PMID 11018522]; NCK1 (IntAct/BioGRID) [PMID 24728074]; NCK2 (IntAct/BioGRID) [PMID 24728074]; PDGFRA (BioGRID) [PMID 17452978]; PIK3CA (BioGRID) [PMID 7520444, 7691885]; PIK3CG (IntAct/BioGRID/HPRD) [PMID 7520444, 25241761]; PIK3R1 (BIND/IntAct/BioGRID/HPRD) [PMID 1382595, 7509796, 7520444, 7537096, 9092574, 9233773 and 8 more]; PIK3R2 (BIND/IntAct/BioGRID/HPRD) [PMID 7509796, 7537096, 9092574, 10022833, 11071635, 24728074]; PIK3R3 (IntAct/BioGRID) [PMID 24728074]; PKM (IntAct) [PMID 24606918]; PLCE1 (BioGRID/HPRD) [PMID 12878163]; PLCG1 (BIND/IntAct/BioGRID/HPRD) [PMID 7520444, 7536744, 7537096, 10022833, 11071635, 14647465 and 3 more]; PLCG2 (IntAct/BioGRID) [PMID 24728074]; PRKCA (HPRD) [PMID 7539802]; PRKCB (HPRD) [PMID 7693453]; PSMD14 (BioGRID) [PMID 30745168]; PTK6 (IntAct/BioGRID) [PMID 24728074]; PTPN11 (BIND/IntAct/BioGRID/HPRD) [PMID 7523381, 9528781, 12444928, 24728074]; PTPN12 (IntAct) [PMID 12614164]; PTPN20 (BioGRID) [PMID 28065597]; PTPN6 (IntAct/BioGRID/HPRD) [PMID 7684496, 9528781, 12614164]; PTPRJ (IntAct) [PMID 19167335]; PTPRO (BioGRID/HPRD) [PMID 10397721]; PTPRU (IntAct/HPRD) [PMID 10397721].
KIT interacts with RASA1 (IntAct/BioGRID/HPRD) [PMID 11071635, 24728074]; RPS27A (IntAct) [PMID 19620960]; SH2B2 (HPRD) [PMID 10872802, 12444928]; SH2B3 (IntAct/BioGRID/HPRD) [PMID 11805142, 14612394, 18588518, 24728074]; SH2D1A (IntAct/BioGRID) [PMID 24728074]; SH2D1B (IntAct/BioGRID) [PMID 24728074]; SH2D2A (IntAct/BioGRID) [PMID 24728074]; SH2D3C (IntAct/BioGRID) [PMID 24728074]; SH3BP2 (IntAct/BioGRID) [PMID 24728074]; SH3KBP1 (BioGRID/HPRD) [PMID 12177062]; SHB (IntAct/BioGRID) [PMID 24728074]; SHC1 (IntAct/BioGRID) [PMID 24728074]; SHC2 (IntAct/BioGRID) [PMID 24728074]; SHC3 (IntAct/BioGRID) [PMID 24728074]; SHC4 (IntAct/BioGRID) [PMID 24728074]; SLA2 (IntAct/BioGRID) [PMID 24728074]; SOCS1 (BIND/BioGRID/HPRD) [PMID 10022833, 14707129, 29991678]; SOCS2 (IntAct/BioGRID) [PMID 24728074]; SOCS3 (IntAct/BioGRID) [PMID 24728074]; SOCS5 (IntAct/BioGRID/HPRD) [PMID 14707129, 24728074]; SOCS6 (IntAct/BioGRID/HPRD) [PMID 14707129, 21030588, 24728074, 33712005]; SPRED1 (HPRD) [PMID 11493923, 12646235]; SPRED2 (HPRD) [PMID 12646235, 14981116]; SRC (IntAct/BioGRID/HPRD) [PMID 7520444, 10523831, 12444928, 12878163, 24728074]; STAP1 (IntAct/BioGRID/HPRD) [PMID 10679268, 24728074].
KIT interacts with STAT1 (BIND/IntAct/BioGRID/HPRD) [PMID 9355737, 10358045, 25241761]; STAT5A (HPRD) [PMID 10358045]; STAT5B (BioGRID/HPRD) [PMID 10358045, 17554063]; STYX (IntAct/BioGRID) [PMID 28065597]; SYK (IntAct/BioGRID) [PMID 24728074]; TEC (IntAct/BioGRID/HPRD) [PMID 7526158, 11071635, 11825908, 24728074]; TNS1 (IntAct/BioGRID) [PMID 24728074]; TNS2 (IntAct/BioGRID) [PMID 24728074]; TNS3 (IntAct/BioGRID) [PMID 24728074]; TXK (IntAct/BioGRID) [PMID 24728074]; UBA52 (IntAct) [PMID 19620960]; UBB (IntAct) [PMID 19620960]; UBC (IntAct) [PMID 19620960]; USP1 (BioGRID) [PMID 35045360]; VAV3 (IntAct/BioGRID) [PMID 24728074]; YES1 (IntAct/BioGRID/HPRD) [PMID 11071635, 24728074]; ZAP70 (IntAct/BioGRID) [PMID 24728074].
KIT is in a complex with IL1RAP (CORUM) [PMID 20200353]; IL1RL1 (CORUM) [PMID 20200353].